Organism: Homo sapiens
Source: Enrichr library GeDiPNet 2023
Set type: genes associated with a disease
Resource: http://gedipnet.bicnirrh.res.in/

Genes (27):
CERS1, CFAP53, CFC1, NODAL, ZIC3, BMP2, RAB23, WT1, GDF1, FKTN, GPC4, GPC3, ZMPSTE24, GATA4, MED13L, TBX1, NKX2-5, NKX2-6, PHGDH, CHD7, GJA8, GATA6, PIGL, PKD1L1, LMNA,
GJA5, FANCB

Set: Transposition Of Great Vessels
